Organism: Homo sapiens
Source: Harmonizome
Chemical ligand-receptor interactions curated by experts

PAMP-12 (human): MRGPRX2
McN-A-343: CHRM1, CHRM2, CHRM3, CHRM4, CHRM5
peginterferon alfa-2b: IFNAR1
donepezil: ACHE
  Donepezil is a centrally acting reversible acetyl cholinesterase inhibitor. Its main therapeutic use is in the treatment of Alzheimer's disease where it is used to increase cortical acetylcholine. (Chemical Entities of Biological Interest Ontology, CHEBI_53289)
pralatrexate: DHFR
CXCL12-(1-17): CXCR4
triamcinolone: NR3C1
  A C21-steroid hormone that is 1,4-pregnadiene-3,20-dione carrying four hydroxy substituents at positions 11beta, 16alpha, 17alpha and 21 as well as a fluoro substituent at position 9. Used in the form of its 16,17-acetonide to treat various skin infections. (Chemical Entities of Biological Interest Ontology, CHEBI_9667)
compound 4b: LSS
5-(nonyloxy)-tryptamine: HTR1B
  A tryptamine derivative that consists of serotonin bearing an additional O-nonyl substituent. 5-HT1B selective agonist, several times more potent than sumatriptan and inactive as a 5-HT1A agonist (Ki at 5-HT1B = 1 nM, selectivity over 5-HT1A > 300-fold). (Chemical Entities of Biological Interest Ontology, CHEBI_64149)
SKF-38393: DRD1, DRD5
cabozantinib: KDR, MET
acarbose: MGAM
  A tetrasaccharide derivative consisting of a dideoxy-4-{[4,5,6-trihydroxy-3-(hydroxymethyl)cyclohex-2-en-1-yl C7 cyclitol moiety [called valienol (or valienamine)] linked via nitrogen to isomaltotriose. (Chemical Entities of Biological Interest Ontology, CHEBI_2376)
Org 25543: SLC6A5
chlorthalidone: CA1, CA12, CA14, CA4, CA7
  An isoindole that has formula C14H11ClN2O4S. (Chemical Entities of Biological Interest Ontology, CHEBI_3654)
2-(2-thiazolyl)ethanamine: HRH1
melatonin: HTR2B, MTNR1A, MTNR1B
  A member of the class of acetamides that is acetamide in which one of the hydrogens attached to the nitrogen atom is replaced by a 2-(5-methoxy-1H-indol-3-yl)ethyl group. It is a hormone secreted by the pineal gland in humans. (Chemical Entities of Biological Interest Ontology, CHEBI_16796)
1-allyl-2-[3-(isopropylamino)propoxy]-9H-xanthen-9-one: FDFT1
bivalirudin: F2
ryanodine: RYR1, RYR2, RYR3
  An insecticide alkaloid isolated from South American plant Ryania speciosa. (Chemical Entities of Biological Interest Ontology, CHEBI_8925)
J20 (galanin analogue): GALR1, GALR2, GALR3
benzoquinone: TRPA1
MK 6892: HCAR2
amiodarone: KCNA7, SCN5A
  A member of the class of 1-benzofurans that is 1-benzofuran substituted by a butyl group at position 2 and a 4-[2-(diethylamino)ethoxy]-3,5-diiodobenzoyl group at position 3. It is a cardiovascular drug used for the treatment of cardiac dysrhythmias. (Chemical Entities of Biological Interest Ontology, CHEBI_2663)
PFI-1: BRD4
Rp-8-CPT-cGMPS: PRKG1
isothiourea-1a: CXCR4
β-phenylethylamine: TAAR1
practolol: ADRB1
fMet-Leu-Phe: FPR1, FPR2
regadenoson: ADORA1, ADORA2A, ADORA2B, ADORA3

Collection: Guide to Pharmacology Chemical Ligands of Receptors
